Curated Gene Ontology annotations of one organism
Evidence codes: EXP inferred from experiment; IDA direct assay; ISS sequence or structural similarity

3,4-dihydroxybenzoate catabolic process (biological process, GO:0019619)
- ligI (2-pyrone-4,6-dicarboxylate hydrolase): involved in, IDA PMID:9864312
- ligC (4-carboxy-2-hydroxymuconate-6-semialdehyde dehydrogenase): involved in, IDA PMID:11073908

protocatechuate catabolic process, meta-cleavage (biological process, GO:0019617)
- ligK (4-carboxy-4-hydroxy-2-oxoadipate aldolase): involved in, IDA PMID:12486039

2-pyrone-4,6-dicarboxylate lactonase activity (molecular function, GO:0047554)
- ligI: enables, IDA PMID:22475079; enables, EXP PMID:29658701

4-carboxy-2-hydroxymuconate semialdehyde hemiacetal dehydrogenase activity (molecular function, GO:0050606)
- ligC: enables, IDA PMID:11073908

4-hydroxy-4-methyl-2-oxoglutarate aldolase activity (molecular function, GO:0047443)
- ligK: enables, EXP PMID:29658701; enables, EXP PMID:12486039

methylenetetrahydrofolate reductase (NADH) activity (molecular function, GO:0106312)
- metF (5,10-methylenetetrahydrofolate reductase): enables, ISS

oxaloacetate decarboxylase activity (molecular function, GO:0008948)
- ligK: enables, EXP PMID:12486039

Organism: Sphingobium sp. SYK-6
